metallodipeptidase activity
Bos taurus, Gene Ontology annotations

Catalysis of the hydrolysis of a dipeptide by a mechanism in which water acts as a nucleophile, one or two metal ions hold the water molecule in place, and charged amino acid side chains are ligands for the metal ions.

Identifier: GO:0070573
Synonyms: metallo-exo-dipeptidase activity; metalloexodipeptidase activity
Parent terms: is a metalloexopeptidase activity; is a dipeptidase activity
Aspect: molecular function
Evidence codes: IBA biological aspect of ancestor; IEA electronic annotation; ISS sequence or structural similarity

Genes annotated directly (4):
- ACE (angiotensin I converting enzyme): enables, ISS; IEA
- CNDP2 (carnosine dipeptidase 2): enables, IEA; ISS
- CPQ (carboxypeptidase Q): enables, IEA; ISS; IBA
- DPEP1 (dipeptidase 1): enables, IEA; ISS

Genes annotated directly: enables, IEA (4):
- ADAM17 (ADAM metallopeptidase domain 17)
- CNDP1 (carnosine dipeptidase 1)
- ADAM10 (ADAM metallopeptidase domain 10)
- DPEP2 (dipeptidase 2)
